GO term: maturation of SSU-rRNA
Species: Aspergillus nidulans FGSC A4
Database: Gene Ontology annotations
Description: Any process involved in the maturation of a precursor Small SubUnit (SSU) ribosomal RNA (rRNA) molecule into a mature SSU-rRNA molecule.
Identifier: GO:0030490
Synonyms: SSU-rRNA maturation
Parent terms: is a rRNA processing; part of ribosomal small subunit biogenesis
Child terms with annotated genes: maturation of SSU-rRNA from tricistronic rRNA transcript (SSU-rRNA, 5.8S rRNA, LSU-rRNA) (52); rRNA acetylation involved in maturation of SSU-rRNA (1)
Aspect: biological process
Evidence codes: IBA biological aspect of ancestor; IEA electronic annotation

Genes annotated directly: involved in, IBA; IEA (4):
ANIA_08253, ANIA_10719, ANIA_10721, rok1

Genes annotated directly: involved in, IEA (6):
ANIA_00133, ANIA_00767, ANIA_00843, ANIA_02147, ANIA_04073, ANIA_05711

Genes annotated directly: involved in, IBA (9):
- ANIA_00124 (protein kinase RIO2)
- ANIA_00305 (snoRNA-binding rRNA-processing protein DIP2)
- ANIA_01319 (uncharacterized protein)
- ANIA_01434 (snoRNA-binding rRNA-processing protein NOP14)
- ANIA_03056 (small subunit rRNA maturation protein TSR4)
- ANIA_06363 (protein kinase RIO1)
- ANIA_06632 (40S ribosomal protein eS28)
- ANIA_10232 (BUD22 family protein)
- rps19

Further genes annotated to more specific terms (49):
- ANIA_06334 (GTPase BMS1)
- ANIA_03313 (dimethyladenosine transferase)
- ANIA_07458 (WD40 repeat domain-containing protein)
- ANIA_05789 (18S rRNA methyltransferase BUD23)
- utp25
- ANIA_01474 (rRNA-processing endoribonuclease)
- ANIA_01164 (rRNA-processing protein SAS10)
- mrd1 (RNA-binding ribosome biosynthesis protein MRD1)
- lcp5 (small subunit rRNA maturation protein LCP5)
- noc4 (ribosome biosynthesis protein NOC4)
- ANIA_00350 (FAM207/SLX9 family protein)
- ANIA_06679 (ribosomal 40S subunit protein S13)
- ANIA_03938 (putative HEAT repeat protein (DRIM))
- ANIA_04460 (U3 snoRNA-associated protein UTP13)
- ANIA_10052 (rRNA-binding ribosome biosynthesis protein UTP23)
- nop9 (RNA-binding RNA processing protein NOP9)
- ANIA_08860 (nucleoside triphosphates FAP7)
- ANIA_02077 (ribosome biosynthesis protein ENP2)
- ANIA_06265 (WDR46/Utp7 family WD40 repeat domain-containing protein)
- rrp36 (rRNA-processing protein rrp36)
- ANIA_01983 (uncharacterized protein)
- rps21 (40S ribosomal protein eS21)
- efg1
- S10a (40S ribosomal protein uS10)
- ANIA_04456 (ribosomal RNA-processing protein RRP9)
- ura7 (small subunit rRNA maturation protein UTP4)
- has1 (ATP-dependent RNA helicase HAS1)
- ANIA_04226 (rRNA-processing protein SOF1)
- ANIA_06085 (putative ATP-dependent RNA helicase (Hrh1))
- nop58 (RNA-processing protein NOP58)
- esf2
- ANIA_00247 (ribosome biosynthesis protein KRE33)
- ANIA_04065 (KRI1 family protein)
- ANIA_06585 (ATP-dependent RNA helicase ECM16)
- ANIA_09398 (snoRNA-binding rRNA-processing protein ENP1)
- ANIA_09468 (40S ribosomal protein uS9)
- ANIA_06266 (small subunit rRNA maturation protein TSR1)
- ANIA_10865 (rRNA-processing FCF1 family protein)
- ANIA_08183 (snoRNA-binding rRNA-processing protein PWP2)
- ANIA_02292 (uncharacterized protein)
- ANIA_06088 (uncharacterized protein)
- utp10 (snoRNA-binding rRNA-processing protein UTP10)
- ANIA_02079 (pre-rRNA-processing TSR2 family protein)
- bfr2
- ANIA_05875 (ribosome biosynthesis protein KRR1)
- ANIA_02759 (18S rRNA pseudouridine methyltransferase)
- ANIA_05010 (snoRNA-binding rRNA-processing protein UTP6)
- pno1
- ANIA_03652 (ribonuclease P protein subunit p40)
